# tRNA-specific adenosine-37 deaminase activity

Organism: Macaca mulatta
Source: Gene Ontology annotations
Aspect: molecular function
Evidence codes: IEA electronic annotation

Catalysis of the reaction: adenosine-37 + H2O = inosine-37 + NH4+, in a tRNA-Ala molecule.

Genes annotated directly (1):
- ADAT1 (adenosine deaminase tRNA specific 1): enables, IEA

Identifier: GO:0043829
Synonyms: tRNA(Ala)-A37 deaminase activity; tRNA-specific adenosine deaminase 1
Parent terms: is a tRNA-specific adenosine deaminase activity
